# Leber congenital amaurosis

Organism: Mus musculus
Source: Rat Genome Database disease ontology annotations
Evidence codes: IAGP association of genotype and phenotype; IDA direct assay; IMP mutant phenotype; ISO sequence orthology

A retinal disease that is characterized by nystagmus, sluggish or no pupillary responses, and severe vision loss or blindness.

Genes annotated directly (65):
- Abca4 (ATP-binding cassette, sub-family A member 4): ISO from ClinVar PMID:10090887
- Adamts18 (ADAM metallopeptidase with thrombospondin type 1 motif 18): ISO from ClinVar PMID:25741868
- Ahi1 (Abelson helper integration site 1): ISO from ClinVar PMID:15322546
- Aipl1 (aryl hydrocarbon receptor-interacting protein-like 1): IMP PMID:24736053; ISO from ClinVar PMID:10615133; ISO PMID:10615133 | treatment, ISO PMID:19710705
- Alms1 (ALMS1, centrosome and basal body associated): ISO from ClinVar PMID:25741868
- Cct2 (chaperonin containing TCP1 subunit 2): IAGP from MouseDO; ISO from ClinVar
- Cep290 (centrosomal protein 290): IAGP PMID:24671090; ISO from ClinVar PMID:16199547
- Cfap410 (cilia and flagella associated protein 410): ISO from ClinVar
- Col6a2 (collagen, type VI, alpha 2): ISO from ClinVar PMID:19884007
- Crb1 (crumbs family member 1, photoreceptor morphogenesis associated): IMP PMID:24339791; ISO from ClinVar PMID:10508521; ISO from CTD PMID:11389483; 2 more
- Crb2 (crumbs family member 2): IMP PMID:24339791
- Crx (cone-rod homeobox): ISO from ClinVar PMID:25741868; ISO from CTD PMID:9537410
- Eng (endoglin): ISO from ClinVar PMID:25741868
- Gphn (gephyrin): ISO from ClinVar PMID:15258582
- Grm6 (glutamate receptor, metabotropic 6): ISO from ClinVar PMID:30718709
- Guca1b (guanylate cyclase activator 1B): ISO from ClinVar PMID:25445212
- Gucy2e (guanylate cyclase 2e): ISO from ClinVar PMID:10676808; ISO from ClinVar PMID:10766140
- Hbb-b1 (hemoglobin, beta adult major chain): ISO from ClinVar PMID:12000828
- Hcfc1 (host cell factor C1): ISO from ClinVar PMID:25741868
- Hras (Hras proto-oncogene, GTPase): ISO from ClinVar PMID:16170316
- Ift140 (intraflagellar transport 140): ISO from ClinVar PMID:25741868
- Ift38 (intraflagellar transport 38): ISO from ClinVar PMID:26820066
- Impdh1 (inosine monophosphate dehydrogenase 1): ISO from CTD PMID:16384941; ISO from ClinVar PMID:30718709
- Inpp5e (inositol polyphosphate-5-phosphatase E): ISO from ClinVar PMID:23034536
- Iqcb1 (IQ calmodulin-binding motif containing 1): IAGP from MouseDO; ISO from ClinVar PMID:15723066; ISO PMID:21220633; 1 more
- Lca5 (Leber congenital amaurosis 5 (human)): ISO from ClinVar PMID:12642313; ISO from ClinVar PMID:17546029
- Loxhd1 (lipoxygenase homology domains 1): ISO from ClinVar PMID:16199547
- Lrat (lecithin-retinol acyltransferase (phosphatidylcholine-retinol-O-acyltransferase)): ISO from CTD PMID:19339306; ISO from ClinVar PMID:24033266
- Lrp5 (low density lipoprotein receptor-related protein 5): ISO from ClinVar PMID:28492532
- mt-Atp6 (ATP synthase 6, mitochondrial): ISO from ClinVar PMID:10590437; ISO from ClinVar PMID:11198506; ISO from ClinVar PMID:16217706
- mt-Nd1 (NADH dehydrogenase 1, mitochondrial): ISO from ClinVar PMID:10590437; ISO from ClinVar PMID:15466014
- mt-Nd5 (NADH dehydrogenase 5, mitochondrial): ISO from ClinVar PMID:18977334
- mt-Nd6 (NADH dehydrogenase 6, mitochondrial): ISO from ClinVar PMID:25741868
- mt-Tm (tRNA methionine, mitochondrial): ISO from ClinVar PMID:10590437
- mt-Ts2 (tRNA serine 2, mitochondrial): ISO from ClinVar PMID:10590437
- Myh7 (myosin, heavy polypeptide 7, cardiac muscle, beta): ISO from ClinVar PMID:10862102
- Myo7a (myosin VIIA): ISO PMID:21901789
- Nbas (neuroblastoma amplified sequence): ISO from ClinVar PMID:25741868
- Nmnat1 (nicotinamide nucleotide adenylyltransferase 1): ISO from ClinVar PMID:20301475; ISO from CTD PMID:22842227
- Nphp1 (nephronophthisis 1 (juvenile) homolog (human)): ISO from ClinVar PMID:10839884
- Nphp4 (nephronophthisis 4 (juvenile) homolog (human)): ISO from ClinVar
- Npr2 (natriuretic peptide receptor 2): ISO from ClinVar PMID:22691581
- Nr2e3 (nuclear receptor subfamily 2, group E, member 3): ISO from ClinVar PMID:10655056
- Otx2 (orthodenticle homeobox 2): ISO from ClinVar PMID:25741868
- Pals1 (protein associated with LIN7 1, MAGUK family member): IAGP from MouseDO
- Pde6a (phosphodiesterase 6A, cGMP-specific, rod, alpha): ISO from ClinVar
- Prom1 (prominin 1): ISO from ClinVar PMID:16199547
- Prpf31 (pre-mRNA processing factor 31): ISO from ClinVar PMID:30718709
- Prph2 (peripherin 2): ISO PMID:23847139
- Rd3 (retinal degeneration 3): ISO PMID:22531706
- Rdh12 (retinol dehydrogenase 12): ISO from ClinVar PMID:15258582
- Rgs9 (regulator of G-protein signaling 9): ISO from ClinVar PMID:14702087
- Rims1 (regulating synaptic membrane exocytosis 1): ISO from ClinVar PMID:25741868
- Rp2 (retinitis pigmentosa 2 homolog): ISO from ClinVar PMID:17576681
- Rpe65 (retinal pigment epithelium 65): ISO from ClinVar PMID:10090910; ISO from CTD PMID:19339306
- Rpgr (retinitis pigmentosa GTPase regulator): ISO from ClinVar PMID:25741868 | treatment, IDA PMID:20384479
- Rpgrip1 (retinitis pigmentosa GTPase regulator interacting protein 1): ISO from CTD PMID:11283794; ISO from ClinVar PMID:11283794; ISO from ClinVar PMID:11528500
- Rpgrip1l (Rpgrip1-like): ISO from ClinVar PMID:25741868
- Slc38a8 (solute carrier family 38, member 8): ISO from ClinVar PMID:17576681
- Spag8 (sperm associated antigen 8): ISO from ClinVar PMID:22691581
- Spata7 (spermatogenesis associated 7): ISO from ClinVar PMID:16199547; ISO from CTD PMID:19268277; ISO from ClinVar PMID:19268277
- Tulp1 (TUB like protein 1): ISO from ClinVar PMID:10549638
- Ugt1a9 (UDP glucuronosyltransferase 1 family, polypeptide A9): ISO from ClinVar PMID:10975608
- Ush2a (usherin): ISO from ClinVar PMID:10729113
- Usp45 (ubiquitin specific petidase 45): ISO from ClinVar PMID:25741868

Further genes annotated to more specific terms (17):
- Cep164 (centrosomal protein 164)
- Cnnm4 (cyclin M4)
- Ddhd2 (DDHD domain containing 2)
- Gdf6 (growth differentiation factor 6)
- Ift54 (intraflagellar transport 54)
- Kcnj13 (potassium inwardly-rectifying channel, subfamily J, member 13)
- Lman1 (lectin, mannose-binding, 1)
- Mks1 (MKS transition zone complex subunit 1)
- Pou1f1 (POU domain, class 1, transcription factor 1)
- Rom1 (rod outer segment membrane protein 1)
- Sdccag8 (serologically defined colon cancer antigen 8)
- Tmem218 (transmembrane protein 218)
- Ttc21b (tetratricopeptide repeat domain 21B)
- Tubb4b (tubulin, beta 4B class IVB)
- Wdr19 (WD repeat domain 19)
- Wt1 (WT1 transcription factor)
- Zfyve26 (zinc finger, FYVE domain containing 26)

Identifier: DOID:14791
Synonyms: congenital amaurosis of retinal origin; congenital retinal blindness; dysgenesis neuroepithelialis retinae; hereditary epithelial dysplasia of retina; hereditary retinal aplasia; heredoretinopathia congenitalis
Parent terms: is a physical disorder; is a retinal disease; is a Hereditary Eye Diseases
Child terms with annotated genes: Senior-Loken syndrome (11); Leber congenital amaurosis 19 (1); Leber congenital amaurosis 9 (1); Leber congenital amaurosis 2 (3); Leber congenital amaurosis 1 (9); Leber congenital amaurosis 8 (1); Leber congenital amaurosis 12 (1); Leber congenital amaurosis 16 (1); Leber congenital amaurosis 14 (2); Leber congenital amaurosis 15 (1); Leber congenital amaurosis 5 (2); Leber congenital amaurosis 11 (1); Leber congenital amaurosis 17 (1); Leber congenital amaurosis 10 (2); Leber congenital amaurosis 6 (2); Leber congenital amaurosis 13 (2); Leber congenital amaurosis 3 (1); Leber congenital amaurosis 4 (1); Leber congenital amaurosis 7 (1); retinitis pigmentosa 7 (3); Leber congenital amaurosis with early-onset deafness (1); spondyloepiphyseal dysplasia, sensorineural hearing loss, intellectual developmental disorder, and Leber congenital amaurosis (1); Amaurosis Hypertrichosis (1)
